Organism: Homo sapiens
Source: Enrichr library DisGeNET
Set type: genes associated with a disease
Resource: https://www.disgenet.org

Genes (51):
ABCD1, AIRE, AR, B4GALT1, BEST1, CALCA, CASR, CD36, CDH5, CPE, CRH, CTLA4, CYP11A1, CYP21A2, CYP2B6, DGCR2, DGCR6, DGCR8, DMD, DMPK, ESS2, FOXP3, GH1, GNAS, HAMP,
HT, KCTD1, LEP, LEPR, MEN1, MNX1, MT1A, NTRK1, NUDT11, PAX8, PGC, POMC, POR, PROP1, PTH, RBM28, REN, RET, SHBG, SRD5A2, SST, SUMO4, TBX1, TBX19, TCF7L2,
WT1

Gene list: Endocrine System Diseases
